Organism: Homo sapiens
Source: Enrichr library Orphanet Augmented 2021
Set type: genes associated with a disease
Resource: http://www.orphadata.org/

Genes (101):
THRAP3 USP19 POLR3E E2F4 RBM15B EWSR1 ZBTB40 DHX30 DCAF15 CPSF1 UBTF WDR82 MTA2 METTL3 SRRT HCFC1 CHD8 DDX39B SCAF4 SAP130 NUP188 LDB1 HNRNPUL1 ATP13A1 AMBRA1
ZNF384 PTBP1 DHX9 CCAR2 AC093838 UBP1 EDC4 CPSF7 SEC24C BRD2 PPRC1 WDR6 KDM2B ATXN2L GTF3C2 RANBP3 EIF3D SNRNP200 ZNF317 DIDO1 ZNF335 CNOT1 NOP2 DCAF1 USP21
CMTR1 ZNF263 AKAP8 DHX15 NDST2 EEF2 CLK2 SART3 GGA3 POLG SF3B2 SF1 QRICH1 POM121 EXOSC10 BRPF1 RACK1 ZBTB39 DHX8 HNRNPH1 NXF1 DDX23 NCOA5 ZNF142 SMARCD1
MSTO2P HNRNPL PHF8 QARS NONO UBAP2L RPL4 POLR2A BRD1 MCM3AP PHF12 NUP153 PRPF8 SETDB1 PRRC2A ACIN1 NFRKB NUP98 DHX38 RAVER1 POLDIP3 PPIL2 ILF3 ZNF574 GCN1
SMPD4

Gene list: QRICH1-related intellectual disability-chondrodysplasia syndrome ORPHA:580940
